microRNA set: CDC42EP3
Species: Homo sapiens
Database: miEAA, miRTarBase mature

microRNAs (12):
hsa-miR-138-2-3p hsa-miR-218-5p hsa-miR-450b-5p hsa-miR-124-3p hsa-miR-3680-3p hsa-miR-4482-3p hsa-miR-7159-3p hsa-miR-557 hsa-miR-507 hsa-miR-106a-3p hsa-miR-122-5p hsa-miR-129-5p
